Organism: Homo sapiens
Source: Harmonizome dataset HMDB Metabolites of Enzymes
Set type: metabolite
Association: protein-metabolite associations by manual literature curation
Measurement: association by literature curation

Genes (44):
- B3GALT4 (beta-1,3-galactosyltransferase 4)
- B3GALT5 (beta-1,3-galactosyltransferase 5)
- B3GNT5 (UDP-GlcNAc:betaGal beta-1,3-N-acetylglucosaminyltransferase 5)
- B4GALNT1 (beta-1,4-N-acetyl-galactosaminyltransferase 1)
- CD1A (CD1a molecule)
- CD1B (CD1b molecule)
- CD1C (CD1c molecule)
- CD1D (CD1d molecule)
- CD1E (CD1e molecule)
- CPTP (ceramide-1-phosphate transfer protein)
- GBA2 (glucosylceramidase beta 2)
- GBGT1 (globoside alpha-1,3-N-acetylgalactosaminyltransferase 1 (FORS blood group))
- GLTP (glycolipid transfer protein)
- GLTPD2 (glycolipid transfer protein domain containing 2)
- GM2A (ganglioside GM2 activator)
- GPAA1 (glycosylphosphatidylinositol anchor attachment 1)
- LBP (lipopolysaccharide binding protein)
- NEU3 (neuraminidase 3)
- NPC2 (NPC intracellular cholesterol transporter 2)
- PIGA (phosphatidylinositol glycan anchor biosynthesis class A)
- PIGB (phosphatidylinositol glycan anchor biosynthesis class B)
- PIGC (phosphatidylinositol glycan anchor biosynthesis class C)
- PIGF (phosphatidylinositol glycan anchor biosynthesis class F)
- PIGG (phosphatidylinositol glycan anchor biosynthesis class G (EMM blood group))
- PIGH (phosphatidylinositol glycan anchor biosynthesis class H)
- PIGK (phosphatidylinositol glycan anchor biosynthesis class K)
- PIGL (phosphatidylinositol glycan anchor biosynthesis class L)
- PIGM (phosphatidylinositol glycan anchor biosynthesis class M)
- PIGN (phosphatidylinositol glycan anchor biosynthesis class N)
- PIGO (phosphatidylinositol glycan anchor biosynthesis class O)
- PIGP (phosphatidylinositol glycan anchor biosynthesis class P)
- PIGQ (phosphatidylinositol glycan anchor biosynthesis class Q)
- PIGS (phosphatidylinositol glycan anchor biosynthesis class S)
- PIGT (phosphatidylinositol glycan anchor biosynthesis class T)
- PIGU (phosphatidylinositol glycan anchor biosynthesis class U)
- PIGV (phosphatidylinositol glycan anchor biosynthesis class V)
- PIGW (phosphatidylinositol glycan anchor biosynthesis class W)
- PIGX (phosphatidylinositol glycan anchor biosynthesis class X)
- PIGY (phosphatidylinositol glycan anchor biosynthesis class Y)
- PIGZ (phosphatidylinositol glycan anchor biosynthesis class Z (Gwada blood group))
- PLEKHA8 (pleckstrin homology domain containing A8)
- PLEKHA8P1 (pleckstrin homology domain containing A8 pseudogene 1)
- ST3GAL5 (ST3 beta-galactoside alpha-2,3-sialyltransferase 5)
- ST8SIA1 (ST8 alpha-N-acetyl-neuraminide alpha-2,8-sialyltransferase 1)

Gene set: Ganglioside GM2 (d18:0/26:1(17Z))
Link: http://www.hmdb.ca/metabolites/HMDB11908
